# quadriplegia

Organism: Xenopus laevis
Source: Alliance of Genome Resources disease annotations
Evidence codes: IEA electronic annotation

Severe or complete loss of motor function in all four limbs which may result from BRAIN DISEASES; SPINAL CORD DISEASES; PERIPHERAL NERVOUS SYSTEM DISEASES; NEUROMUSCULAR DISEASES; or rarely MUSCULAR DISEASES. The locked-in syndrome is characterized by quadriplegia in combination with cranial muscle paralysis. Consciousness is spared and the only retained voluntary motor activity may be limited eye movements. This condition is usually caused by a lesion in the upper BRAIN STEM which injures the descending cortico-spinal and cortico-bulbar tracts.

Associated genes (2):
- il6.L (interleukin 6 L homeolog): implicated via orthology, IEA based on IL6 (Hsa)
- il6.S (interleukin 6 S homeolog): implicated via orthology, IEA based on IL6 (Hsa)

Further genes annotated to more specific terms (2):
psmc1.L, psmc1.S

Identifier: DOID:12835
Synonyms: flaccid quadriplegia; Flaccid Tetraplegia; Paralysis, Spinal, Quadriplegic; Quadriparesis; Quadriplegias; Spastic Quadriplegia
Parent terms: is a central nervous system disease; is a Paralysis
Child terms with annotated genes: neurodevelopmental disorder with poor growth, spastic tetraplegia, and hearing loss (2)
